microRNA set: RP11-1055B8.7
Species: Homo sapiens
Database: miEAA, NPInter precursor

microRNAs (1):
- hsa-mir-24-1
